Term: stomach
Species: Sus scrofa
Database: TISSUES (Jensen lab), knowledge channel; confidence from 1 to 5
Description: A dilatation of the alimentary canal of a vertebrate communicating anteriorly with the esophagus and posteriorly with the duodenum.
Identifier: BTO:0001307
Parent terms: part of gastrointestinal tract
Child terms with annotated genes: abomasum (1); gastric mucosa (1)
Aspect: BrendaTissueOBO

Genes annotated directly: confidence 4, UniProtKB-RC (5):
GKN3, TCN1, GHRL, LYZ, HADHA

Further genes annotated to more specific terms (1):
- PGB (pepsinogen B)
